# Il6st

Organism: Mus musculus
Source: miEAA, miRTarBase mature

microRNAs (9):
- mmu-miR-1199-5p
- mmu-miR-130a-3p
- mmu-miR-142a-3p
- mmu-miR-149-5p
- mmu-miR-1896
- mmu-miR-1934-5p
- mmu-miR-24-3p
- mmu-miR-301b-3p
- mmu-miR-425-5p
